Set: KRT32
Species: Homo sapiens
Database: Harmonizome dataset Pathway Commons Protein-Protein Interactions
Description: keratin 32, type I. The protein encoded by this gene is a member of the keratin gene family. As a type I hair keratin, it is an acidic protein which heterodimerizes with type II keratins to form hair and nails. The type I hair keratins are clustered in a region of chromosome 17q12-q21 and have the same direction of transcription. [provided by RefSeq, Jul 2008] (NCBI Entrez Gene Database, 3882)
Link: http://www.ncbi.nlm.nih.gov/gene/3882
Set type: interacting protein
Association: protein-protein associations from low-throughput or high-throughput protein-protein interaction data
Measurement: association by data aggregation

Genes (154):
ACACA, ACACB, ACTB, ACTG1, ALB, ANXA2, ANXA5, ATXN2L, BAG2, C1QBP, CALM1, CAPZA1, CAPZB, CCT2, CCT3, CCT4, CCT5, CCT6A, CCT7, CCT8, CDC20, CDC42, CDCA4, CDK12, DAZAP1,
DCD, DDX17, DDX21, DDX25, DDX3X, DDX6, DSP, ECH1, EEF1A1, EEF1B2, EPS15, GRB2, GRPEL1, H1-4, HCFC1, HCFC2, HMGCS1, HNRNPA2B1, HNRNPF, HNRNPH1, HNRNPK, HNRNPL, HNRNPU, HSP90AA1, HSPA1B,
HSPA5, HSPA8, HSPA9, HSPD1, IQGAP1, IRS4, JUN, JUP, KPNB1, KRT1, KRT10, KRT14, KRT16, KRT2, KRT31, KRT33B, KRT5, KRT6B, KRT78, KRT81, KRT85, KRT9, LSM12, MAP7, MATR3,
MCCC1, MCCC2, MCM5, MKI67, MRPL12, MRPS27, MTREX, MYL6, NUFIP2, OGT, OSBP2, PABPC1, PC, PCCA, PCCB, PCMT1, PPP2CA, PPP2CB, PPP2R1A, PPP2R1B, PPP2R2B, PPP4C, PRDX1, PRDX3, PRDX4,
PRPF40A, PRSS1, PSD4, R3HCC1, RAN, RBM25, RBM7, RECQL4, RPL12, RPL14, RPL17, RPL19, RPL21, RPL23, RPL24, RPL30, RPL4, RPL6, RPL7A, RPLP0, RPLP1, RPLP2, RPS11, RPS14, RPS27L,
RPS4X, RPS6, RPS8, S100A7, S100A8, S100A9, SERBP1, SERTAD4, SGO2, SIK2, SKA1, SKA2, SKA3, SMC4, SUGP2, TCP1, TGM1, TMPO, TNFRSF21, TRIM28, TUBA1B, TUBB, TUBB4B, TUFM, VIM,
YBX1, YWHAE, ZC3HAV1, ZCCHC8
